Organism: Homo sapiens
Source: Enrichr library Rummagene signatures
Set type: gene sets mined from supplementary tables of open-access papers
Resource: https://rummagene.com/

Labelled up (245):
ACOX2, ADGRG1, ADRM1, AGAP1, AIM2, AK4, AK4P3, AKR1B1, AKR1B10, AKR1B15, AKR1C1, AKR1C2, AKR1C3, AKR1C4, ALDH1A3, ALDOC, ANXA1, APOBEC3B, APOBEC3D, APOBEC3F, APOBEC3G, APOBEC3H, AQP9, ARHGAP22, ARHGDIA,
ARRB2, ASF1B, ATAD2, ATP6V1F, BAALC, BDKRB1, BHLHE40, BHLHE41, BHMT2, BLVRB, BNIP3, BUB1B, C1QTNF1, C2CD2, C3, CA12, CA9, CARS2, CCNA2, CD44, CD74, CD82, CDC20, CDK1, CDKN3,
CEBPB, CENPU, CEP55, CHI3L1, CIT, COL15A1, COL6A3, CPEB1, CREG1, CSF3, CSTB, CTDNEP1, CTSK, CTSS, CXCL1, CXCL2, CXCL3, CYC1, DDX39A, DEPDC1, DEPP1, DHFR, DHFR2, DNM1, DRC9,
E2F1, EFHD2, EMP1, ENO2, EREG, ESPL1, FAM111A, FANCG, FEN1, FGF2, FOSL1, FTH1, FXYD5, GALNT12, GCLM, GEM, GFPT2, GLRX, GNG11, GPSM2, GSTO1, HAS1, HILPDA, HJURP, HLA-DRA,
HMMR, HMOX1, HOXB2, HPCAL1, HS3ST3A1, HTRA1, IFI30, IGFBP1, IL13RA2, IL1B, IL36RN, IL6, INSIG1, IRAK1, ITGA3, ITGBL1, ITPR1, KCTD12, KIF18B, KIF5C, KYNU, LIF, LPXN, LRP8, LRRC15,
LY96, MAFF, MAP2K1, MAPKAPK3, MCM2, MCM3, MCM4, MCM5, MCM6, MCM7, MCTP2, MELK, MET, MGLL, MMD, MME, MMP3, MRGBP, MT1X, MT2A, MTHFD2L, MYO1D, NAMPT, NCAPG, NCAPG2,
NDP, NDRG1, NFKBIA, NMB, NMU, NPC1, NRGN, NRIP3, NRN1, NT5E, NUSAP1, PALMD, PBK, PCLAF, PFKP, PID1, PKM, PLAUR, PLTP, POPDC3, PPIF, PRC1, PRIM1, PROCR, PTGES,
PTGS2, PTPN3, PTPRN2, PXN, RAB20, RAB27B, RAB5IF, RAC2, RFC3, RFC5, RGS20, RNASEH2A, RPA3, RRAD, RRM1, RRM2, SCD, SCG5, SERPINB2, SERPINB7, SERPIND1, SH2B3, SHCBP1, SIGLEC15, SLC35G2,
SLC39A14, SLC43A3, SLC6A8, SLCO4A1, SMTN, SNAP25, SOD2, SPAG4, SPP1, SQOR, SRGN, STC1, STEAP1, STEAP1B, STX1A, SYNDIG1, TFB1M, TFPI2, TFRC, TGM2, TIMP4, TK1, TMEM109, TMEM132A, TMEM158,
TMEM255A, TMPRSS15, TNIP1, TNNT1, TPD52, TPX2, TREM1, TRIP13, TUBA4A, TUBG1, UBE2C, UBE2S, UGT8, UPP1, VEGFA, VRK1, WBP2, ZC3H12A, ZNF395, ZWINT

Gene set: PMC4808020-oncotarget-07-0593-s002.xls-U87-MG Vs NHA Up-Reg-GeneSymbol
Study: PMC4808020
